Organism: Homo sapiens
Source: Enrichr library Jensen COMPARTMENTS
Set type: proteins located in a subcellular compartment
Resource: http://compartments.jensenlab.org/

Genes (90):
- ACE (angiotensin I converting enzyme)
- ACSL1 (acyl-CoA synthetase long chain family member 1)
- ACTC1 (actin alpha cardiac muscle 1)
- ADM (adrenomedullin)
- ALB (albumin)
- ALDH7A1 (aldehyde dehydrogenase 7 family member A1)
- CA3 (carbonic anhydrase 3)
- CALM1 (calmodulin 1)
- CALM2 (calmodulin 2)
- CALM3 (calmodulin 3)
- CALR3 (calreticulin 3)
- CBR3 (carbonyl reductase 3)
- CCR1 (C-C motif chemokine receptor 1)
- CD1A (CD1a molecule)
- CD2BP2 (CD2 cytoplasmic tail binding protein 2)
- CD40LG (CD40 ligand)
- CDC5L (cell division cycle 5 like)
- CRP (C-reactive protein)
- CSN3 (casein kappa)
- CSRP3 (cysteine and glycine rich protein 3)
- CST3 (cystatin C)
- CTNS (cystinosin, lysosomal cystine transporter)
- DAND5 (DAN domain BMP antagonist family member 5)
- DHX40 (DEAH-box helicase 40)
- EDN1 (endothelin 1)
- EEF1A2 (eukaryotic translation elongation factor 1 alpha 2)
- EIF1AY (eukaryotic translation initiation factor 1A Y-linked)
- FABP3 (fatty acid binding protein 3)
- FICD (FIC domain protein adenylyltransferase)
- GATA4 (GATA binding protein 4)
- GATA5 (GATA binding protein 5)
- GDF15 (growth differentiation factor 15)
- GOT2 (glutamic-oxaloacetic transaminase 2)
- HSA-MIR-133A-3P
- HSA-MIR-150-5P
- HSA-MIR-186-5P
- HSA-MIR-208A-3P
- HSA-MIR-499A-5P
- HSF4 (heat shock transcription factor 4)
- IL6 (interleukin 6)
- KRT26 (keratin 26)
- LCN2 (lipocalin 2)
- LCN8 (lipocalin 8)
- LGALS3 (galectin 3)
- LTA4H (leukotriene A4 hydrolase)
- LXN (latexin)
- MB (myoglobin)
- MESP1 (mesoderm posterior bHLH transcription factor 1)
- MGAM (maltase-glucoamylase)
- MIR133B (microRNA 133b)
- MPO (myeloperoxidase)
- MYBPC3 (myosin binding protein C3)
- MYH7 (myosin heavy chain 7)
- MYL3 (myosin light chain 3)
- MYLK (myosin light chain kinase)
- MYOD1 (myogenic differentiation 1)
- NKX2-6 (NK2 homeobox 6)
- NPPA (natriuretic peptide A)
- NPPB (natriuretic peptide B)
- NTM (neurotrimin)
- PAPPA (pappalysin 1)
- PCAT4 (prostate cancer associated transcript 4)
- PCM1 (pericentriolar material 1)
- PDCD2L (programmed cell death 2 like)
- PGF (placental growth factor)
- PIK3C2A (phosphatidylinositol-4-phosphate 3-kinase catalytic subunit type 2 alpha)
- PLA2G7 (phospholipase A2 group VII)
- PTS (6-pyruvoyltetrahydropterin synthase)
- PYGB (glycogen phosphorylase B)
- RUSF1 (RUS family member 1)
- SAMHD1 (SAM and HD domain containing deoxynucleoside triphosphate triphosphohydrolase 1)
- SCGB1D4 (secretoglobin family 1D member 4)
- SDSL (serine dehydratase like)
- SIX4 (SIX homeobox 4)
- SLC43A2 (solute carrier family 43 member 2)
- SNORA54 (small nucleolar RNA, H/ACA box 54)
- SULT1E1 (sulfotransferase family 1E member 1)
- TAF9 (TATA-box binding protein associated factor 9)
- TBX5 (T-box transcription factor 5)
- TEAD3 (TEA domain transcription factor 3)
- TNNC2 (troponin C2, fast skeletal type)
- TNNI1 (troponin I1, slow skeletal type)
- TNNI3 (troponin I3, cardiac type)
- TNNT1 (troponin T1, slow skeletal type)
- TNNT2 (troponin T2, cardiac type)
- TPM1 (tropomyosin 1)
- TRIM67 (tripartite motif containing 67)
- TSLIG1 (tRNA splicing ligase complex subunit 1)
- VSIR (V-set immunoregulatory receptor)
- WFDC1 (WAP four-disulfide core domain 1)

Set: Cardiac Troponin complex
